# AZITHROMYCIN

Organism: Homo sapiens
Source: Probes & Drugs

Targets (6):
- CYP3A4 (cytochrome P450 family 3 subfamily A member 4): biochemical pActivity 4.8
- LMNA (lamin A/C): biochemical pActivity 6.2
- MLNR (motilin receptor): agonist; biochemical pActivity 5.5
- PADI4 (peptidyl arginine deiminase 4): inhibitor
- TAS2R4 (taste 2 receptor member 4): agonist; biochemical pActivity 4.13
- TSHR (thyroid stimulating hormone receptor): biochemical pActivity 5.1
